Organism: Homo sapiens
Source: Harmonizome dataset GeneRIF Biological Term Annotations
Set type: biological term
Association: gene-biological term associations from literature-supported statements describing functions of genes
Measurement: association by literature curation

Genes (8):
- SEPTIN9 (septin 9)
- SEPTIN7 (septin 7)
- SEPTIN3 (septin 3)
- SEPTIN2 (septin 2)
- CENPE (centromere protein E)
- SEPTIN6 (septin 6)
- CDH2 (cadherin 2)
- MIR30A (microRNA 30a)

Set: sept7
septin 7. This gene encodes a protein that is highly similar to the CDC10 protein of Saccharomyces cerevisiae. The protein also shares similarity with Diff 6 of Drosophila and with H5 of mouse. Each of these similar proteins, including the yeast CDC10, contains a GTP-binding motif. The yeast CDC10 protein is a structural component of the 10 nm filament which lies inside the cytoplasmic membrane and is essential for cytokinesis. This human protein functions in gliomagenesis and in the suppression of glioma cell growth, and it is required for the association of centromere-associated protein E with the kinetochore. Alternative splicing results in multiple transcript variants. Several related pseudogenes have been identified on chromosomes 5, 7, 9, 10, 11, 14, 17 and 19. [provided by RefSeq, Jul 2011] (NCBI Entrez Gene Database, 989)
